Transcription factor: SOX4 (SRY-box transcription factor 4)
Species: Homo sapiens
Database: ChEA3 tissue library, fibroblast
Content: genes co-expressed with the factor in samples of this tissue

Co-expressed genes (300):
PLPPR1, STAT4, PHYHIPL, RMND5A, ANKRD10, ELOCP30, OSTN, RP11-373N22.4, SERPINI1, PGM2L1, ENPP5, TULP4, SPDEF, RERGL, BMP3, ITM2A, GSTM2P1, ABCD2, NAP1L2, HMGCS2, ZBBX, MGAT4C, TNRC6B, DNMT3A, PPARGC1A,
ATP6V1G2, NDUFB4, GRIA4, PRXL2A, RP11-184B22.2, RP11-345F18.1, DAAM1, AC005154.8, INSR, ATF7IP, RAPGEF4, SELENOWP1, FAM234B, RGS9, PPP1R9A, ZNF462, PXYLP1, NRXN1, B3GALT1, TP53INP1, FZD3, KALRN, PLEKHA5, TMEM100, RP11-170L3.4,
IP6K2, CSRNP3, RAB3A, COX6A1, TCEAL5, ZC4H2, TPD52L1, TIA1, ATP1B2, KBTBD7, SNRPN, TMEM68, NTPCR, SNN, FBXL21P, GPBP1, PVALB, RND2, RIN2, ANKRD46, CYP39A1, PAIP2B, SYT1, TXLNB, SPAG6,
RRAGD, FAM13C, KRT18P35, BRWD1, HOMER1, KLHL24, IGF1, FBXO21, PPM1L, CDS1, ICA1, ZBED5, RP11-326I11.1, TBC1D7, MORN5, FOXP2, HLF, KLRC4, RASGRF1, PGAM2, B3GNT7, MED12L, ZBTB43, PHACTR1, FOXN3,
KDM5B, EPHX2, ZNF429, NDUFA5, ZNF385D, CNTN5, PCDHAC1, ZNF608, ADCY1, CTD-2015H6.2, ATRX, NDRG2, FAM171B, PPP2R2B, CFAP263, ZNF626, BMF, KIF1A, SERINC5, PIAS2, LRRC8B, NARF, ZNF483, SNAP25, ATP8A1,
RUFY3, RNF157, PLEKHB1, RP11-166O4.4, TRIM9, PLAG1, ZBTB20, JAKMIP2, PPP1R14C, SEPTIN3, BEX5, CPEB4, RFTN2, ANO5, GNAL, DRAM2, GRK3, STAC2, SH3BGRL2, ALDH8A1, SLC29A4, CCDC102B, RDH11, ZNF891, C20orf96,
FNBP1L, DLG2, MRPL42, SYP, DNAJC12, DOK6, AP000619.5, ZNF397, VASH2, BTN3A3, OGDHL, STRN3, RAB39A, IRX6, HOOK1, FGD6, RP11-575C1.1, COX6C, HMGN3, CDKL1, BRSK2, CSRP2, ZNF320, RNFT2, RP11-123C21.2,
BDH2, ZMAT4, MATR3, BACH2, ZNF91, TRIML2, FILIP1, ZNF268, RIMS2, PAX6, H3-3A, PRDM1, PATJ, ASAH1, FAM131B, PANK1, ZMYM2, BRINP3, PTCHD1, DACH1, ABRACL, SESN3, JARID2, GAN, CXADR,
FGD4, FAM124A, ASGR1, ACVR2B, LSAMP, DGLUCY, FAT3, SNAP91, GRM5, OCLN, KIF5C, PAK5, PTBP2, STOX2, PREX2, ALDH6A1, STRBP, FAR2P2, ROBO1, AMER3, MGAT4A, SHPRH, EBF1, CNTN1, NOX4,
POU2F3, NR2C1, TGIF2, PHACTR3, SF3B1, RP11-224P11.1, STXBP4, ABTB3, GOLGA8H, ZNF782, NELL2, DCLK1, GPR162, ARL5B, CXXC4, PAIP1, MYH14, TTC39C, GDF11, UQCRB, SLC16A10, DYNC1I1, ZC3H6, HOMER2, CYFIP2,
RAB11FIP4, BUB3P1, VPS41, PPIL6, CPAMD8, TLE1, CDS2, LIPC, IRF2BP2, SRGAP3, SKIDA1, GPRIN3, FBXW7, NEXMIF, MAP3K9, HIF3A, WDR17, SMIM30, HDIP1, LMO3, ENHO, ZNF285, RAB3C, AC011406.2, RSRC1,
SLITRK5, CCNC, TET2, PTEN, PHF14, ALG14, ZKSCAN3, DNM3, MAPT, RP11-343H5.4, ATP6V1G1, CTNNA2, CEP85L, PODXL2, MGA, MARCKSL1, EEPD1, ADNP, XPR1, MTCL3, SNX27, ARHGEF9, DHRS3, RC3H1, FGF12
